Organism: Schizosaccharomyces pombe
Source: PomBase single-locus phenotype annotations

Genes whose perturbation gives this phenotype (2):
- cbf11 (DNA-binding transcription factor, CBF1/Su(H)/LAG-1 family Cbf11): cbf11delta (deletion, Chromatography) PMID:38780300
- spo9 (ER farnesyl pyrophosphate synthetase Erg20): spo9delta (deletion, Substance quantification) PMID:23145048

Phenotype: increased cellular squalene level
A cell phenotype observed in the vegetative growth phase of the life cycle in which the amount of squalene measured in a cell is higher than normal.
Identifier: FYPO:0002317
Synonyms: increased cellular squalene level during vegetative growth
Parent terms: is a increased level of substance in cell during vegetative growth
